# negative regulation of cGMP metabolic process (GO:0030824)

Organism: Caenorhabditis elegans
Source: WormEnrichr library Coexpression Predicted GO Biological Process 2018
Set type: genes predicted for the term from their co-expression with genes already linked to it

Genes (200):
aat-5, abts-3, ace-2, acr-5, acy-2, aex-3, amt-3, bug-1, cab-1, cal-4, camt-1, ccb-1, cccp-1, cdka-1, ceh-14, ceh-18, ceh-24, cfi-1, cha-1, cho-1, ckk-1, ckr-2, clip-1, cmk-1, cpna-4,
cpna-5, cwp-5, daf-37, daf-4, daf-5, dgk-1, dkf-2, dlk-1, dop-1, dop-2, dop-3, dop-5, dop-6, dyn-1, eat-4, eat-6, egl-10, egl-19, egl-2, egl-21, egl-3, egl-36, egl-4, egl-47, egl-8,
F10E7.9, F21D12.3, F54C9.7, flp-1, flp-13, flp-18, flp-7, flp-9, gap-1, gar-1, gar-2, gbb-1, gbb-2, gcy-15, gcy-28, gcy-7, glc-3, glr-3, gnrr-4, gpa-2, gpa-3, gpa-7, gpcp-1, grk-2, hda-4,
hif-1, ida-1, ist-1, jnk-1, jph-1, K09E9.4, K11H12.9, kcc-2, kcnl-2, kin-1, kin-2, klu-1, klu-2, lgc-30, lgc-39, lgc-46, lgc-50, lgc-56, lgc-58, lin-14, lin-2, lite-1, lron-14, M03C11.1, madd-4,
madf-9, marc-5, mca-3, mec-1, mec-4, mef-2, mgl-2, mgl-3, mod-1, nca-2, ncr-1, ncx-4, nep-2, nhr-6, nkb-1, nlg-1, nlp-14, npr-16, npr-18, npr-27, npr-28, npr-3, odr-10, odr-3, olrn-1,
pck-1, pde-1, pde-3, pde-4, pde-6, pdfr-1, pkc-1, plc-1, ptl-1, ptp-3, qui-1, rab-3, rbf-1, rga-6, rimb-1, saeg-1, sbt-1, scd-2, ser-3, ser-4, slo-1, slo-2, sng-1, snt-1, snt-3,
snt-4, sol-1, sta-1, syd-1, tag-180, tax-6, tbc-16, tbc-8, tmc-1, tom-1, tpa-1, trk-1, trp-1, trp-2, tub-2, twk-17, twk-39, twk-7, twnk-1, tyra-3, ubc-17, ubc-21, ubc-8, unc-10, unc-103,
unc-104, unc-11, unc-13, unc-14, unc-16, unc-17, unc-18, unc-2, unc-25, unc-31, unc-32, unc-36, unc-41, unc-43, unc-49, unc-53, unc-58, unc-64, unc-7, unc-73, unc-77, unc-79, unc-80, unc-9, zfh-2
